Organism: Homo sapiens
Source: Harmonizome dataset HuGE Navigator Gene-Phenotype Associations
Set type: phenotype
Association: gene-phenotype associations by automated GWAS curation
Measurement: genetic association by text-mining

Genes (194):
CTLA4, KIR2DL3, KIR2DL2, HLA-DQB1, KRAS, IL10, TP53, ERCC4, KIR3DL2, GSTT1, MMP9, CXCR1, GJA4, GSTT2, KIR2DS1, KIR3DS1, ACE, OGG1, NOD2, ERCC5, CYP3A4, PTGS1, TRPV1, IL13, APEX1,
CAPN8, KIR3DP1, FAS, TRIM46, CAT, GHRL, CYP2C9, IL5, KIR2DP1, BAX, GNB3, MUC1, IL4, IL17F, PGC, IL18, MMP7, XRCC3, CAV1, ITGB3, PRKCH, IL1RN, IFNGR1, TIMP1, IGKC,
ERCC6, PTPN11, TLR4, XPC, SOD2, AICDA, DNMT3A, HLA-DRB1, CCL13, PTGS2, GAB1, MPO, CYP2C19, TLR2, MTHFR, XPA, FUT3, SCN10A, CCL11, CXCL8, GSTM1, ARG1, PON1, MIR27A, IL17A,
KIR2DS4, IL10RA, MMP1, CYP1A1, KIR3DL1, CCL5, HLA-C, CDX2, IL6, IL1R1, TSTD2, CCL2, GABRE, PWAR1, XRCC1, TLR1, SELENOS, IL4R, MIR196A2, HLA-DQA1, TIMP2, TNFSF15, ERCC2, HSPA1L, HRH2,
MIF, ITGAL, IL2, APC, MALT1, PLCE1, ABCB1, NFKB1, CYBA, CDKN1A, HSPA1B, VEGFA, PPARD, SDHC, MUC6, CXCR2, CCND1, DNMT1, KIR2DL5B, ITGAX, ALDH2, IL7R, MUC2, PLAU, CCL22,
TYMS, EPHX1, MDM2, IL1B, KIR2DL1, MIR146A, CYP2E1, CDH1, MIR499A, COMT, TLR5, HSPA1A, KIR2DS2, KIR3DL3, IGK, GSTP1, TLR9, HLA-B, KIR2DL4, TGFBR2, IGHG1, SSPN, GSTM2, TRB, ABO,
SUGCT, KIR2DL5A, PARP1, GSTM3, NQO1, RUNX3, CYP1A2, DEFB1, MLH1, GPR161, CMA1, IL12A, ITGAM, CD14, FASLG, TGFB1, MYC, KIR2DS3, AGT, SMG7, ATG16L1, HSPA2, PTPN1, NR1D1, PSCA,
NFE2L2, LTA, MBL2, FUT2, MMP3, MSH2, KIR2DS5, NOS2, IL12B, IL1A, TNF, PRKAA1, FCGR2A, HLA-A, NOD1, MMP2, PON2, PPARG, IFNG

Gene list: Helicobacter Infections
